GO term: canonical inflammasome complex assembly
Species: Macaca mulatta
Database: Gene Ontology annotations
Description: The aggregation, arrangement and bonding together of a set of components to form an inflammasome complex.
Identifier: GO:0140632
Parent terms: is a protein-containing complex assembly; part of inflammasome-mediated signaling pathway
Child terms with annotated genes: NLRP3 inflammasome complex assembly (3); NLRP6 inflammasome complex assembly (1); NLRP1 inflammasome complex assembly (1)
Aspect: biological process
Evidence codes: IEA electronic annotation

Genes annotated directly (2):
- NLRP1 (NLR family pyrin domain containing 1): involved in, IEA
- PYCARD (PYD and CARD domain containing): involved in, IEA

Further genes annotated to more specific terms (3):
NLRP6, NLRP3, CCDC92
